TG(16:0/18:1(9Z)/20:3n6)
Homo sapiens, Harmonizome dataset HMDB Metabolites of Enzymes

Link: http://www.hmdb.ca/metabolites/HMDB44125
Set type: metabolite
Association: protein-metabolite associations by manual literature curation
Measurement: association by literature curation

Genes (34):
- CETP (cholesteryl ester transfer protein)
- MTTP (microsomal triglyceride transfer protein)
- PNLIP (pancreatic lipase)
- PNPLA4 (patatin like domain 4, phospholipase and triacylglycerol lipase)
- APOA4 (apolipoprotein A4)
- CPT1A (carnitine palmitoyltransferase 1A)
- DGAT2 (diacylglycerol O-acyltransferase 2)
- APOA5 (apolipoprotein A5)
- DGAT1 (diacylglycerol O-acyltransferase 1)
- APOC3 (apolipoprotein C3)
- LIPE (lipase E, hormone sensitive type)
- CD36 (CD36 molecule (CD36 blood group))
- APOA1 (apolipoprotein A1)
- MOGAT3 (monoacylglycerol O-acyltransferase 3)
- PLB1 (phospholipase B1)
- PNPLA3 (patatin like domain 3, 1-acylglycerol-3-phosphate O-acyltransferase)
- LIPF (lipase F, gastric type)
- LPL (lipoprotein lipase)
- LIPC (lipase C, hepatic type)
- CPT1B (carnitine palmitoyltransferase 1B)
- PNLIPRP1 (pancreatic lipase related protein 1)
- LIPA (lipase A, lysosomal acid type)
- APOB (apolipoprotein B)
- APOE (apolipoprotein E)
- MGLL (monoglyceride lipase)
- CEL (carboxyl ester lipase)
- CES1 (carboxylesterase 1)
- P4HB (prolyl 4-hydroxylase subunit beta)
- MOGAT2 (monoacylglycerol O-acyltransferase 2)
- LIPG (lipase G, endothelial type)
- SLC27A1 (solute carrier family 27 member 1)
- CPT2 (carnitine palmitoyltransferase 2)
- MOGAT1 (monoacylglycerol O-acyltransferase 1)
- PNLIPRP2 (pancreatic lipase related protein 2 (gene/pseudogene))
